Organism: Homo sapiens
Source: DisGeNET, all sources
Class: Neoplastic Process

Score 0.3 or more (1):
- KIT (KIT proto-oncogene, receptor tyrosine kinase)

Score below 0.1, mostly text-mined (74):
- CCND1 (cyclin D1)
- BCL2 (BCL2 apoptosis regulator)
- BTK (Bruton tyrosine kinase)
- TNFRSF8 (TNF receptor superfamily member 8)
- ACTB (actin beta)
- CDKN1B (cyclin dependent kinase inhibitor 1B)
- HSPA4 (heat shock protein family A (Hsp70) member 4)
- MME (membrane metalloendopeptidase)
- SMPD1 (sphingomyelin phosphodiesterase 1)
- SOX11 (SRY-box transcription factor 11)
- TNF (tumor necrosis factor)
- TP53 (tumor protein p53)
- ISM1 (isthmin 1)
- H19 (H19 imprinted maternally expressed transcript)
- ACLY (ATP citrate lyase)
- AKT1 (AKT serine/threonine kinase 1)
- ARR3 (arrestin 3)
- CASR (calcium sensing receptor)
- CD2 (CD2 molecule)
- CD33 (CD33 molecule)
- CD34 (CD34 molecule)
- CD40 (CD40 molecule)
- CDKN2B (cyclin dependent kinase inhibitor 2B)
- CCR5 (C-C motif chemokine receptor 5)
- CTNNB1 (catenin beta 1)
- CXADR (CXADR cell adhesion molecule)
- EIF4E (eukaryotic translation initiation factor 4E)
- EZH2 (enhancer of zeste 2 polycomb repressive complex 2 subunit)
- FGF1 (fibroblast growth factor 1)
- FLT3 (fms related receptor tyrosine kinase 3)
- FUS (FUS DNA/RNA binding protein)
- HSP90AA1 (heat shock protein 90 alpha family class A member 1)
- IFNA2 (interferon alpha 2)
- IGH (immunoglobulin heavy locus)
- IL2RA (interleukin 2 receptor subunit alpha)
- IL4 (interleukin 4)
- IL6 (interleukin 6)
- CXCL8 (C-X-C motif chemokine ligand 8)
- IL10 (interleukin 10)
- ISG20 (interferon stimulated exonuclease gene 20)
- KDR (kinase insert domain receptor)
- LAD1 (ladinin 1)
- LTA (lymphotoxin alpha)
- KITLG (KIT ligand)
- MYC (MYC proto-oncogene, bHLH transcription factor)
- NELL2 (neural EGFL like 2)
- PAX5 (paired box 5)
- PDGFRB (platelet derived growth factor receptor beta)
- ENPP3 (ectonucleotide pyrophosphatase/phosphodiesterase 3)
- PIK3CA (phosphatidylinositol-4,5-bisphosphate 3-kinase catalytic subunit alpha)
- PIK3CB (phosphatidylinositol-4,5-bisphosphate 3-kinase catalytic subunit beta)
- PIK3CD (phosphatidylinositol-4,5-bisphosphate 3-kinase catalytic subunit delta)
- PIK3CG (phosphatidylinositol-4,5-bisphosphate 3-kinase catalytic subunit gamma)
- PLK1 (polo like kinase 1)
- PRKAR1A (protein kinase cAMP-dependent type I regulatory subunit alpha)
- PRKG2 (protein kinase cGMP-dependent 2)
- PTGS2 (prostaglandin-endoperoxide synthase 2)
- CCL1 (C-C motif chemokine ligand 1)
- SPG7 (SPG7 matrix AAA peptidase subunit, paraplegin)
- SPIB (Spi-B transcription factor)
- STAT5A (signal transducer and activator of transcription 5A)
- STAT5B (signal transducer and activator of transcription 5B)
- AURKA (aurora kinase A)
- NRP2 (neuropilin 2)
- AURKB (aurora kinase B)
- NR1I3 (nuclear receptor subfamily 1 group I member 3)
- TRIM13 (tripartite motif containing 13)
- CIB1 (calcium and integrin binding 1)
- BRD4 (bromodomain containing 4)
- SIGLEC8 (sialic acid binding Ig like lectin 8)
- SETD2 (SET domain containing 2, histone lysine methyltransferase)
- RASGRP4 (RAS guanyl releasing protein 4)
- MALAT1 (metastasis associated lung adenocarcinoma transcript 1)
- CXADRP1 (CXADR pseudogene 1)

Disease: Leukemia, Mast-Cell
UMLS: C0023461
